GO term: mitotic DNA replication preinitiation complex assembly
Species: Candida albicans SC5314
Database: Gene Ontology annotations
Description: Any DNA replication preinitiation complex assembly that is involved in mitotic cell cycle.
Identifier: GO:1902977
Synonyms: DNA replication preinitiation complex formation involved in mitotic cell cycle; pre-IC complex assembly involved in mitotic cell cycle
Parent terms: is a DNA replication preinitiation complex assembly; is a mitotic cell cycle process; part of mitotic DNA replication
Aspect: biological process
Evidence codes: IBA biological aspect of ancestor; IEA electronic annotation

Genes annotated directly (2):
- CAALFM_CR03340CA (uncharacterized protein): acts upstream of or within, IEA | involved in, IBA
- CDC45 (DNA replication initiation factor): acts upstream of or within, IEA | involved in, IBA
